Organism: Schizosaccharomyces pombe
Source: PomBase single-locus phenotype annotations

Genes whose perturbation gives this phenotype (5):
- erg5 (C-22 sterol desaturase Erg5): erg5delta (deletion, cell growth assay) PMID:18310029
- vps33 (tethering complex ATP-binding subunit VPS33): vps33delta (deletion, cell growth assay) PMID:12868054
- erg2 (C-8 sterol isomerase Erg2): erg2delta (deletion, cell growth assay) PMID:18310029
- erg6 (sterol 24-C-methyltransferase Erg6): erg6delta (deletion, cell growth assay) PMID:18310029
- erg32 (C-5 sterol desaturase Erg32): erg32delta (deletion, cell growth assay) PMID:18310029

Phenotype: resistance to nystatin
An increased chemical resistance phenotype observed in the vegetative growth phase of the life cycle in which cells grow in the presence of a higher concentration of nystatin than normal.
Identifier: FYPO:0000076
Synonyms: resistance to nystatin during vegetative growth; resistant to nystatin
Parent terms: is a increased resistance to chemical during vegetative growth
